# response to mercury ion

Organism: Gallus gallus
Source: Gene Ontology annotations
Aspect: biological process
Evidence codes: IEA electronic annotation

Any process that results in a change in state or activity of a cell or an organism (in terms of movement, secretion, enzyme production, gene expression, etc.) as a result of a mercury ion stimulus.

Genes annotated directly (1):
- SLC34A1 (solute carrier family 34 member 1): involved in, IEA

Further genes annotated to more specific terms (4):
PARK7 AQP2 AQP1 SLC39A8

Identifier: GO:0046689
Synonyms: response to mercury
Parent terms: is a response to metal ion
Child terms with annotated genes: detoxification of mercury ion (2); cellular response to mercury ion (2)
